Disease: anti-basement membrane glomerulonephritis
Species: Xenopus tropicalis
Database: Alliance of Genome Resources disease annotations
Description: A Goodpasture syndrome that is characterized by damage to only kidney capillaries.
Identifier: DOID:4780
Synonyms: anti-GBM glomerulonephritis; anti-GBM nephritis; anti-glomerular basement membrane glomerulonephritis
Parent terms: is a glomerulonephritis; is a Goodpasture syndrome
Evidence codes: IEA electronic annotation

Associated genes (37):
- agt (angiotensinogen): marker via orthology, IEA based on Agt (Rno)
- agtr1 (angiotensin II receptor type 1): marker via orthology, IEA based on Agtr1a (Rno)
- bax (BCL2-associated X protein): marker via orthology, IEA based on Bax (Rno)
- bcl2 (B-cell CLL/lymphoma 2): marker via orthology, IEA based on Bcl2 (Rno)
- ccl14 (C-C motif chemokine ligand 14): marker via orthology, IEA based on Ccl4 (Rno)
- ccl4 (C-C motif chemokine ligand 4): marker via orthology, IEA based on Ccl4 (Rno)
- ccl5 (chemokine (C-C motif) ligand 5): marker via orthology, IEA based on Ccl5 (Rno)
- cd40lg (CD40 ligand (TNF superfamily, member 5, hyper-IgM syndrome)): implicated via orthology, IEA based on Cd40lg (Rno)
- cd80 (CD80 molecule): implicated via orthology, IEA based on Cd80 (Rno)
- clu (clusterin): marker via orthology, IEA based on Clu (Rno)
- csf1r (colony stimulating factor 1 receptor): implicated via orthology, IEA based on Csf1r (Rno)
- ctla4 (cytotoxic T-lymphocyte associated protein 4): implicated via orthology, IEA based on CTLA4 (Hsa)
- cxcl12 (C-X-C motif chemokine ligand 12): marker via orthology, IEA based on Cxcl12 (Rno)
- dusp1 (dual specificity phosphatase 1): marker via orthology, IEA based on Dusp1 (Rno)
- il10 (interleukin 10): implicated via orthology, IEA based on Il10 (Rno)
- il1b (interleukin 1 beta): marker via orthology, IEA based on Il1b (Rno)
- itga4 (integrin subunit alpha 4): implicated via orthology, IEA based on Itga4 (Rno)
- LOC100491214 (matrix metalloproteinase-18): marker via orthology, IEA based on Mmp12 (Rno)
- LOC100491547 (matrix metalloproteinase-18): marker via orthology, IEA based on Mmp12 (Rno)
- LOC105946710 (C-C motif chemokine 4 homolog): marker via orthology, IEA based on Ccl4 (Rno)
- LOC105946938 (interleukin-1 beta-like): marker via orthology, IEA based on Il1b (Rno)
- LOC116406858 (high affinity immunoglobulin gamma Fc receptor I-like): implicated via orthology, IEA based on FCGR3A (Hsa)
- LOC116406860 (Fc receptor-like protein 3): implicated via orthology, IEA based on FCGR3A (Hsa)
- mapk14 (mitogen-activated protein kinase 14): marker via orthology, IEA based on Mapk14 (Rno)
- mapk8 (mitogen-activated protein kinase 8): marker via orthology, IEA based on Mapk8 (Rno)
- mhc2-dab (major histocompatibility complex, class II, DA beta): implicated via orthology, IEA based on HLA-DRB1 (Hsa); IEA based on HLA-DPB1 (Hsa)
- mif (macrophage migration inhibitory factor): implicated via orthology, IEA based on Mif (Rno)
- mmp14 (matrix metallopeptidase 14): marker via orthology, IEA based on Mmp14 (Rno)
- nos2 (nitric oxide synthase 2): marker via orthology, IEA based on Nos2 (Rno)
- pdcd1 (programmed cell death 1): marker via orthology, IEA based on Pdcd1 (Rno)
- ptk2b (protein tyrosine kinase 2 beta): marker via orthology, IEA based on Ptk2b (Rno)
- rapgef1 (Rap guanine nucleotide exchange factor 1): marker via orthology, IEA based on Rapgef1 (Rno)
- selp (selectin P): implicated via orthology, IEA based on Selp (Rno)
- slit2 (slit guidance ligand 2): marker via orthology, IEA based on Slit2 (Rno)
- syk (spleen tyrosine kinase): implicated via orthology, IEA based on Syk (Rno)
- tnf (tumor necrosis factor): marker via orthology, IEA based on Tnf (Rno)
- xcl1 (X-C motif chemokibe ligand): marker via orthology, IEA based on Xcl1 (Rno)
